# tfr2

Organism: Homo sapiens
Source: Harmonizome dataset GeneRIF Biological Term Annotations
Set type: biological term
Association: gene-biological term associations from literature-supported statements describing functions of genes
Measurement: association by literature curation

transferrin receptor 2. This gene encodes a single-pass type II membrane protein, which is a member of the transferrin receptor-like family. This protein mediates cellular uptake of transferrin-bound iron, and may be involved in iron metabolism, hepatocyte function and erythrocyte differentiation. Mutations in this gene have been associated with hereditary hemochromatosis type III. Alternatively spliced transcript variants encoding different isoforms have been described for this gene. [provided by RefSeq, May 2011] (NCBI Entrez Gene Database, 7036)

Genes (15):
- BMP2 (bone morphogenetic protein 2)
- TERF2 (telomeric repeat binding factor 2)
- HFE (homeostatic iron regulator)
- HJV (hemojuvelin BMP co-receptor)
- TFR2 (transferrin receptor 2)
- HAMP (hepcidin antimicrobial peptide)
- FTL (ferritin light chain)
- TFRC (transferrin receptor)
- PIK3CG (phosphatidylinositol-4,5-bisphosphate 3-kinase catalytic subunit gamma)
- IFITM1 (interferon induced transmembrane protein 1)
- TMPRSS6 (transmembrane serine protease 6)
- SLC40A1 (solute carrier family 40 member 1)
- ULBP1 (UL16 binding protein 1)
- TF (transferrin)
- ACO1 (aconitase 1)
